Signature: Leukemia_Raponi08_93genes
Species: Homo sapiens
Database: GeneSigDB
Description: Table S4 93 filtered probe sets from Bullinger prognostic signature
Tissue: Leukemia
Study organism: Human
Platform: affy_U133A
Source paper: PMID 18160667, TableS41

Genes (75):
- HOXB5 (homeobox B5)
- NBL1 (NBL1, DAN family BMP antagonist)
- PLIN2 (perilipin 2)
- TUBB6 (tubulin beta 6 class V)
- DLK1 (delta like non-canonical Notch ligand 1)
- RP11-872D17.8
- FAM171A1 (family with sequence similarity 171 member A1)
- TRIB2 (tribbles pseudokinase 2)
- AZGP1 (alpha-2-glycoprotein 1, zinc-binding)
- SLC7A5 (solute carrier family 7 member 5)
- BAHCC1 (BAH domain and coiled-coil containing 1)
- PIK3R4 (phosphoinositide-3-kinase regulatory subunit 4)
- S1PR1 (sphingosine-1-phosphate receptor 1)
- HOXA4 (homeobox A4)
- TUBB4B (tubulin beta 4B class IVb)
- LDAH (lipid droplet associated hydrolase)
- MAP7 (microtubule associated protein 7)
- DAPK1 (death associated protein kinase 1)
- UGCG (UDP-glucose ceramide glucosyltransferase)
- LOX (lysyl oxidase)
- TUBB3 (tubulin beta 3 class III)
- SKAP2 (src kinase associated phosphoprotein 2)
- ADGRE1 (adhesion G protein-coupled receptor E1)
- HOXB2 (homeobox B2)
- SLC6A8 (solute carrier family 6 member 8)
- BCL11A (BCL11 transcription factor A)
- DENND4B (DENN domain containing 4B)
- DPEP2 (dipeptidase 2)
- GUCY1A1 (guanylate cyclase 1 soluble subunit alpha 1)
- TSPAN32 (tetraspanin 32)
- FOXO1 (forkhead box O1)
- ISG20 (interferon stimulated exonuclease gene 20)
- ATP8B4 (ATPase phospholipid transporting 8B4 (putative))
- S100P (S100 calcium binding protein P)
- CARD8 (caspase recruitment domain family member 8)
- NFKB1 (nuclear factor kappa B subunit 1)
- FHL2 (four and a half LIM domains 2)
- HOXA10 (homeobox A10)
- WDR82 (WD repeat domain 82)
- AC133561.1
- EZR (ezrin)
- TBXAS1 (thromboxane A synthase 1)
- PBX3 (PBX homeobox 3)
- AGRN (agrin)
- APOC1 (apolipoprotein C1)
- SRPX (sushi repeat containing protein X-linked)
- PALM2AKAP2 (PALM2 and AKAP2 fusion)
- EML4 (EMAP like 4)
- TGM2 (transglutaminase 2)
- TUBB2A (tubulin beta 2A class IIa)
- SLC2A1 (solute carrier family 2 member 1)
- IL6ST (interleukin 6 cytokine family signal transducer)
- RGS16 (regulator of G protein signaling 16)
- TSPAN7 (tetraspanin 7)
- DMWD (DM1 locus, WD repeat containing)
- CD3D (CD3 delta subunit of T-cell receptor complex)
- MIR22HG (MIR22 host gene)
- SEMA3F (semaphorin 3F)
- ARHGAP22 (Rho GTPase activating protein 22)
- CYP4A11 (cytochrome P450 family 4 subfamily A member 11)
- SELENBP1 (selenium binding protein 1)
- MAL (mal, T cell differentiation protein (MAL blood group))
- CDC42EP4 (CDC42 effector protein 4)
- PXDN (peroxidasin)
- ANGPT1 (angiopoietin 1)
- FLT3 (fms related receptor tyrosine kinase 3)
- TCF4 (transcription factor 4)
- CTNNAL1 (catenin alpha like 1)
- SMAGP (small cell adhesion glycoprotein)
- ITGB4 (integrin subunit beta 4)
- GYPC (glycophorin C (Gerbich blood group))
- ENDOD1 (endonuclease domain containing 1)
- AMIGO2 (adhesion molecule with Ig like domain 2)
- IFI27 (interferon alpha inducible protein 27)
- FGFR1 (fibroblast growth factor receptor 1)
